Organism: Rattus norvegicus
Source: Gene Ontology annotations
Aspect: molecular function
Evidence codes: IBA biological aspect of ancestor; IDA direct assay; IEA electronic annotation; ISO sequence orthology; ISS sequence or structural similarity

Genes annotated directly (5):
- Slc13a2 (solute carrier family 13 member 2): enables, IDA PMID:9694847; IBA; IEA; ISO
- Slc13a3 (solute carrier family 13 member 3): enables, IDA PMID:10992006; IDA PMID:12177002; IDA PMID:15836629; IDA PMID:16524379; 3 more
- Slc13a5 (solute carrier family 13 member 5): enables, IDA PMID:12177002; IDA PMID:16524379; IBA; ISO
- Slc16a1 (solute carrier family 16 member 1): enables, ISS; IEA; ISO
- Slc25a10 (solute carrier family 25 member 10): enables, IBA

Further genes annotated to more specific terms (1):
- Slc25a1 (solute carrier family 25 member 1)

GO term: succinate transmembrane transporter activity
Enables the transfer of succinate, the dianion of ethane dicarboxylic acid, from one side of a membrane to the other.
Identifier: GO:0015141
Parent terms: is a C4-dicarboxylate transmembrane transporter activity
Child terms with annotated genes: citrate:succinate antiporter activity (1); succinate:proton symporter activity (1)
